Organism: Mus musculus
Source: MSigDB 2026.2.Mm, Mammalian Phenotype Ontology

Members (20):
Ar, Dhh, Efnb2, Ephb2, Fkbp4, Foxp3, Frem1, Gata5, Gnrh1, Gnrhr, Hmga2, Hoxa10, Hoxa13, Hsd17b3, Kiss1r, Leat1, Lhcgr, Nhlh2, Tac2, Wdr11

Set: MP_ABNORMAL_ANOGENITAL_DISTANCE
in comparison to the norm, aberration in the measure of the length of space from the genitals to the anus
Exact source: MP:0005189
